# malathion CTD 00006233

Organism: Homo sapiens
Source: Enrichr library DSigDB
Set type: genes related to a drug: targets, kinase assay hits, perturbation signatures and literature links
Resource: http://tanlab.ucdenver.edu/DSigDB/DSigDBv1.0/

Genes (37):
BCHE VDR CYP2E1 ESR1 CYP3A7 PCNA TP53 TDP1 CYP2C9 RFC3 CAT NFE2L2 CENPF CYP2A6 EHBP1 AKR1C2 SLC22A2 AR TP53I3 CDC20 DVL1 HSD17B10 AKR1C1 HRAS BUB1
NR1I3 MCM2 CYP3A4 SLC22A6 AHR CYP2B6 ACHE TYMS PLAT HSPB2 CYP3A5 CYP1A2
